# abnormal memory b cell morphology

Organism: Mus musculus (genes given as human orthologs)
Source: Harmonizome dataset MPO Gene-Phenotype Associations
Set type: phenotype
Association: gene-phenotype associations from phenotyping studies of knockout mice
Measurement: association by various assays depending on phenotype

any structural anomaly of a distinctly differentiated long-lived B cell that is readily activated upon reencounter of its antigenic determinant; memory B cells differentiate from antigen-activated B cells which have been selected for expression of higher affinity immunoglobulin (Mammalian Phenotype Ontology, MP_0002440)

Genes (7):
- CR2 (complement C3d receptor 2)
- CD22 (CD22 molecule)
- REL (REL proto-oncogene, NF-kB subunit)
- FCAMR (Fc alpha and mu receptor)
- IGHG1 (immunoglobulin heavy constant gamma 1 (G1m marker))
- ICOS (inducible T cell costimulator)
- PTGS2 (prostaglandin-endoperoxide synthase 2)

Link: http://www.informatics.jax.org/searches/Phat.cgi?id=MP:0002440
